Therapeutic Target Database, clinical trial target

Drugs by highest clinical status
Phase 2: Cizolirtine (inhibitor)
Investigative: Ac-WVTH[hArg]LAGLLS[hArg]SGGVVRKNFVPTDVGPFAF-NH2 (inhibitor); Ac-WVEHRLKGELSRKGGVV[hArg]KNFVPTDVGPFAF-NH2 (inhibitor); VTHRLAGLLSRSGGVVKNNFVPTNVGSKAF-NH2 (inhibitor); Ac-WVTHQLAGLLSQSGGVVRKNFVPTDVGPFAF-NH2 (inhibitor); Ac-VTHRLAGLLSRSGGVVKNNFVPTDVGPFAF-NH2 (inhibitor); Ac-WVTHRLAGLLSRSGGVVRKNFVPTDVGPFAF-NH2 (inhibitor); Ac-WVTH[Cit]LAGLLSRSGGVVRKNFVPTDVGPFAF-NH2 (inhibitor); Ac-WVTHRLAGLLS[Cit]SGGVVRKNFVPTDVGPFAF-NH2 (inhibitor); Ac-WVTH[Cit]LAGLLS[Cit]SGGVVRKNFVPTDVGPFAF-NH2 (inhibitor); Ac-VTHRLAGLLSRSGGVVRKNFVPTDVGPFAF-NH2 (inhibitor); WVTHRLAGLLSRSGGVVKNNFVPTNVGSKAF-NH2 (inhibitor); FV-Aib-TDVGPFAF (inhibitor)

Function: CGRP induces vasodilation. It dilates a variety of vessels including the coronary, cerebral and systemic vasculature. Its abundance in the CNS also points toward a neurotransmitter or neuromodulator role. It also elevates platelet cAMP.
Class: Cytotoxic amylin family
Synonyms: Calcitonin gene-related peptide I; CGRP-I; CALCA; CALC1; Alpha-type CGRP
Gene: CALCA
Target: Calcitonin gene-related peptide 1 (CALCA)
